Organism: Canis lupus familiaris
Source: Gene Ontology annotations
Aspect: biological process
Evidence codes: IBA biological aspect of ancestor; IEA electronic annotation

Genes annotated directly (3):
- LOC119867035 (intersectin-1-like): involved in, IBA
- A0A8I3P9Q7: involved in, IBA; IEA
- ITSN2 (intersectin 2): involved in, IBA

GO term: clathrin-dependent synaptic vesicle endocytosis
Clathrin-dependent endocytosis of presynaptic membrane regions comprising synaptic vesicles' membrane constituents. This is a relatively slow process occurring in the range of tens of seconds.
Identifier: GO:0150007
Parent terms: is a intracellular transport; is a synaptic vesicle endocytosis; is a clathrin-dependent endocytosis; is a vesicle-mediated transport in synapse; part of synaptic vesicle recycling via endosome
